Organism: Homo sapiens
Source: Enrichr library Rummagene signatures
Set type: gene sets mined from supplementary tables of open-access papers
Resource: https://rummagene.com/

Labelled down (121):
H2AC4, H4C13, CDKN3, CTTNBP2, FAT4, H4C8, FAM181B, ASXL3, UNC5D, TMCC3, H4C3, H4C2, PMAIP1, DLGAP1, KLHL29, ACSBG2, TSEN15, DDX47, ACTL6A, NRG1, PCDH11X, SAMSN1, PGRMC1, KIF20B, PCDH11Y,
P2RY1, CALN1, NDC80, IQGAP2, TMA16, H4C5, PRELID3B, PPAT, LGR4, PLCL2, CHN2, RASGRP1, FXN, UCKL1, UQCC4, DSCAM, GPR19, PAXBP1, SYT6, DACT1, H4C12, TCEAL7, LRMDA, ALKBH1, BBX,
EPHA7, NR4A1, KCNK2, NGFR, H4C4, TH, CNTNAP4, USP51, TRIL, PLPPR4, CMPK2, KCNJ3, EIF4E3, JPH4, H2AC8, HS6ST2, RAB33A, KCNG3, RADX, LRATD1, HMMR, RWDD3, FBXO5, TMEM126A, ELOVL4,
SLC71A1, ATOSB, H4C9, ARL6IP1, CNTN1, PLK4, PBK, FUT9, GABRD, SLC36A4, PAPPA, ARL6IP6, GPR88, ENOX2, LINGO2, SEMA6D, FKBP7, TBC1D14, SCUBE1, SLC9A9, KLHDC10, NOL8, LYPD3, NXT2, FGF13,
NTSR1, ERGIC2, MYB, FAM171B, H4C15, LRFN5, ERCC6L, ACTR5, OXLD1, ZIC5, MMUT, SKA3, H4C11, H4C14, GLT1D1, PTER, H4C16, H4C1, SLC4A4, DNA2, H4C6

Set: PMC10076348-41467 2023 37339 MOESM7 ESM.xlsx-Full Buffering TR Down-Gene
Study: PMC10076348
